Gene list: positive regulation of transcription from RNA polymerase II promoter (GO:0045944)
Species: Saccharomyces cerevisiae
Database: YeastEnrichr library GO Biological Process 2018
Set type: genes annotated to a Gene Ontology biological process

Genes (66):
- ACE2 (DNA-binding transcription factor ACE2)
- ARG81 (Arg81p)
- ARG82 (inositol polyphosphate multikinase)
- ARO80 (Aro80p)
- ASF1 (nucleosome assembly factor ASF1)
- CAK1 (cyclin-dependent protein kinase-activating kinase CAK1)
- CDC28 (cyclin-dependent serine/threonine-protein kinase CDC28)
- CET1 (polynucleotide 5'-phosphatase)
- DEP1 (Rpd3L histone deacetylase complex subunit DEP1)
- GAL11 (Gal11p)
- GCR1 (transcription regulator GCR1)
- GCR2 (Gcr2p)
- GIM3 (tubulin-binding prefolding complex subunit GIM3)
- GIM5 (Gim5p)
- GTS1 (Gts1p)
- HAL1 (Hal1p)
- HAL9 (Hal9p)
- HDA1 (histone deacetylase HDA1)
- HMT1 (protein-arginine omega-N methyltransferase HMT1)
- HOG1 (mitogen-activated protein kinase HOG1)
- INO80 (chromatin-remodeling ATPase INO80)
- JHD1
- JHD2 (histone demethylase)
- MED1 (Med1p)
- MED2 (Med2p)
- MED6 (mediator complex subunit MED6)
- MED7 (mediator complex subunit MED7)
- MED8 (RNA polymerase II mediator complex subunit MED8)
- MET4 (Met4p)
- MSS11 (Mss11p)
- NOT5 (CCR4-NOT core subunit NOT5)
- NUP84 (Nup84p)
- OAF1 (oleate-activated transcription factor OAF1)
- PAF1 (Paf1p)
- PAU8 (seripauperin PAU8)
- POP2 (CCR4-NOT core DEDD family RNase subunit POP2)
- PPR1 (Ppr1p)
- RAP1 (DNA-binding transcription factor RAP1)
- RDS1 (Rds1p)
- RDS2 (gluconeogenesis transcription factor RDS2)
- RFX1 (Rfx1p)
- RME1 (Rme1p)
- RPM2 (ribonuclease P)
- RSC3 (Rsc3p)
- RSC6 (Rsc6p)
- RSP5 (NEDD4 family E3 ubiquitin-protein ligase)
- SDS3 (Sds3p)
- SET1 (histone methyltransferase SET1)
- SGV1 (cyclin-dependent serine/threonine protein kinase SGV1)
- SNF2 (SWI/SNF catalytic subunit SNF2)
- SNF5 (Snf5p)
- SNF6 (Snf6p)
- SSN2 (Ssn2p)
- SSN8 (cyclin-dependent protein serine/threonine kinase regulator SSN8)
- STB1 (Stb1p)
- STP1 (Stp1p)
- STP2 (Stp2p)
- SUB1 (chromatin-binding transcription coactivator SUB1)
- SUS1 (Sus1p)
- SWP82 (Swp82p)
- TUP1 (chromatin-silencing transcriptional regulator TUP1)
- UPC2 (Upc2p)
- VHR1 (Vhr1p)
- VPS15 (ubiquitin-binding serine/threonine protein kinase VPS15)
- XRN1 (chromatin-binding exonuclease XRN1)
- YAK1 (serine/threonine protein kinase YAK1)
